Organism: Gallus gallus
Source: Gene Ontology annotations
Aspect: biological process
Evidence codes: IEA electronic annotation

Genes annotated directly (1):
- KIF2A (kinesin heavy chain member 2A): involved in, IEA

Further genes annotated to more specific terms (7):
- RAB17 (RAB17, member RAS oncogene family)
- KIF5B (kinesin family member 5B)
- PURA (purine rich element binding protein A)
- HNRNPU (heterogeneous nuclear ribonucleoprotein U)
- STAU1 (staufen double-stranded RNA binding protein 1)
- SFPQ (splicing factor proline and glutamine rich)
- STAU2 (staufen double-stranded RNA binding protein 2)

GO term: dendritic transport
The directed movement of organelles or molecules along microtubules in dendrites.
Identifier: GO:0098935
Synonyms: dendrite cargo transport
Parent terms: is a axo-dendritic transport
Child terms with annotated genes: anterograde dendritic transport (4); dendritic transport of messenger ribonucleoprotein complex (3)
